Organism: Mus musculus
Source: TFLink, small- and large-scale evidence

Targets (12):
- Ccl19 (C-C motif chemokine ligand 19)
- Cxcl10 (C-X-C motif chemokine ligand 10)
- Cxcl11 (chemokine (C-X-C motif) ligand 11)
- Cxcl2 (C-X-C motif chemokine ligand 2)
- Cxcl9 (C-X-C motif chemokine ligand 9)
- Cxcr4 (C-X-C motif chemokine receptor 4)
- Nfkb1 (nuclear factor of kappa light polypeptide gene enhancer in B cells 1, p105)
- Nfkbia (nuclear factor of kappa light polypeptide gene enhancer in B cells inhibitor, alpha)
- Ptgs2 (prostaglandin-endoperoxide synthase 2)
- Rps6kb1 (ribosomal protein S6 kinase B1)
- Tnf (tumor necrosis factor)
- Trp53 (transformation related protein 53)

Transcription factor: Ikbkb (inhibitor of kappaB kinase beta)
